Organism: Xenopus laevis
Source: Alliance of Genome Resources disease annotations
Evidence codes: IEA electronic annotation

Associated genes (5):
- clec16a.L (C-type lectin domain family 16 member A L homeolog): implicated via orthology, IEA based on CLEC16A (Hsa)
- clec16a.S (C-type lectin domain family 16 member A S homeolog): implicated via orthology, IEA based on CLEC16A (Hsa)
- ptpn22.L (protein tyrosine phosphatase non-receptor type 22 L homeolog): implicated via orthology, IEA based on PTPN22 (Hsa)
- ciita.L (class II, major histocompatibility complex, transactivator L homeolog): implicated via orthology, IEA based on CIITA (Hsa)
- ciita.S (class II, major histocompatibility complex, transactivator S homeolog): implicated via orthology, IEA based on CIITA (Hsa)

Disease: Addison's disease
An adrenal cortical hypofunction that is characterized by insufficient steroid hormone production by the adrenal glands.
Identifier: DOID:13774
Synonyms: Addison disease; Addison disease, chronic adrenal insufficiency; Addisons disease; adrenal aplasia; adrenal hypoplasia; familial hypoadrenocorticism
Parent terms: is a adrenal cortical hypofunction; is a autoimmune disease; is a Adrenal Insufficiency
